Gene set: TG(20:3n6/20:2n6/22:6(4Z,7Z,10Z,13Z,16Z,19Z))
Species: Homo sapiens
Database: Harmonizome dataset HMDB Metabolites of Enzymes
Link: http://www.hmdb.ca/metabolites/HMDB53867
Set type: metabolite
Association: protein-metabolite associations by manual literature curation
Measurement: association by literature curation

Genes (34):
APOA1, APOA4, APOA5, APOB, APOC3, APOE, CD36, CEL, CES1, CETP, CPT1A, CPT1B, CPT2, DGAT1, DGAT2, LIPA, LIPC, LIPE, LIPF, LIPG, LPL, MGLL, MOGAT1, MOGAT2, MOGAT3,
MTTP, P4HB, PLB1, PNLIP, PNLIPRP1, PNLIPRP2, PNPLA3, PNPLA4, SLC27A1
